Organism: Mus musculus
Source: Enrichr library MGI Mammalian Phenotype 2017
Set type: genes associated with a phenotype

Genes (30):
Nfkbiz Mefv Acer1 Tbk1 Sharpin Gsdma3 Socs1 Foxp3 Ptpn6 Wdr1 Stat6 THUMPD3-AS1 Chuk Il17ra Krt2 Ppard Nos2 Adam17 Tax1bp1 Flg Col17a1 Relb Col3a1 Tmem79 Tnf
Jak1 Scarf1 Scara5 Ikbkg Mta2

Gene set: MP:0004947 skin inflammation
